Organism: Caenorhabditis elegans
Source: Gene Ontology annotations
Aspect: molecular function
Evidence codes: IBA biological aspect of ancestor

Genes annotated directly (1):
- cisd-1 (CDGSH iron-sulfur domain-containing protein 2 homologue;Iron-binding zinc finger CDGSH type domain-containing protein): enables, IBA

GO term: L-cysteine:2-oxoglutarate transaminase activity
Catalysis of the reaction: L-cysteine + 2-oxoglutarate = 2-oxo-3-sulfanylpropanoate + L-glutamate.
Identifier: GO:0047801
Synonyms: cysteine transaminase activity; L-cysteine:2-oxoglutarate aminotransferase activity
Parent terms: is a amino acid transaminase activity
